# LINC01310

Organism: Homo sapiens
Source: Enrichr library lncHUB lncRNA Co-Expression
Set type: genes whose expression correlates most with the named gene across public RNA-seq samples
Resource: https://amp.pharm.mssm.edu/lnchub/

Genes (100):
ASPNAT, OR2F2, WASF3, NDRG2, GPM6A, SEC22C, KRTAP12-3, NWD1, CHRM1, CAB39L, CUX2, SALL2, LSAMP, CPNE4, OR2T7, PEA15, PHYHIPL, SHISA7, SRGAP3, ADGRB3, OR5C1, RTN1, HOXB13, OR1K1, ATP6V0E2,
SLAIN1, NLGN2, ATAT1, GPM6B, CACNG7, OR2Z1, CADM2, OR2T27, KLK3, KLK4, OR2T34, PNPLA7, OR10G3, AMER2, TLCD5, CDH20, SLC25A26, NKX3-1, OR2T3, ZNF425, PHF21B, LUZP2, CMTM5, LRIG1, TMOD2,
OR2M7, B3GAT1, SYT11, RWDD2A, PDE9A, POU6F1, DUSP21, FEZ1, PABPC1L2A, TAFA5, OR6Y1, KLHL32, OR2B11, SPDEF, OPHN1, NRXN1, ANO7, PABPC1L2B, FAM13C, KIF5C, APC2, TSC22D4, CASTOR3P, SLC15A2, TRPV6,
KCNJ10, ELFN2, CADM4, VXN, FAAH, APBA2, SLC25A27, PRAC1, ASTN2, PAQR6, OR4D11, FAM171A1, PACS2, MTURN, CTNND2, ATP6V1G2, TMEM121B, CDH10, VPS26B, OR52B2, PCBP4, NDRG3, NFIX, PLEKHB1, PDZD4
